GO term: pentose-phosphate shunt, oxidative branch
Species: Caenorhabditis elegans
Database: Gene Ontology annotations
Description: The branch of the pentose-phosphate shunt which involves the oxidation of glucose 6-P and produces ribulose 5-P, reduced NADP+ and carbon dioxide (CO2).
Identifier: GO:0009051
Synonyms: oxidative branch, pentose pathway; oxidative pentose phosphate pathway; pentose phosphate pathway, oxidative branch; pentose phosphate shunt, oxidative branch; pentose-phosphate pathway, oxidative branch
Parent terms: is a NADPH regeneration; is a carbohydrate derivative metabolic process; part of pentose-phosphate shunt
Aspect: biological process
Evidence codes: IBA biological aspect of ancestor

Genes annotated directly (3):
- Y57G11C.3 (Putative 6-phosphogluconolactonase): involved in, IBA
- gspd-1 (Glucose-6-phosphate 1-dehydrogenase): involved in, IBA
- T25B9.9 (6-phosphogluconate dehydrogenase, decarboxylating): involved in, IBA
